# arginine decarboxylase activity

Organism: Arabidopsis thaliana
Source: Gene Ontology annotations
Aspect: molecular function
Evidence codes: EXP inferred from experiment; IBA biological aspect of ancestor; IEA electronic annotation; IMP mutant phenotype

Catalysis of the reaction: L-arginine + H+ = agmatine + CO2.

Genes annotated directly (2):
- ADC2 (arginine decarboxylase 2): enables, IMP PMID:10481069; IEA; IBA
- ADC1 (arginine decarboxylase 1): enables, EXP PMID:11576438; IEA; IBA

Identifier: GO:0008792
Parent terms: is a carboxy-lyase activity
